negative regulation of insulin secretion
Drosophila melanogaster, Gene Ontology annotations

Any process that stops, prevents, or reduces the frequency, rate or extent of the regulated release of insulin.

Identifier: GO:0046676
Synonyms: down regulation of insulin secretion; down-regulation of insulin secretion; downregulation of insulin secretion
Parent terms: is a negative regulation of protein secretion; is a regulation of insulin secretion; is a negative regulation of peptide hormone secretion
Regulates: negatively regulates insulin secretion
Aspect: biological process
Evidence codes: IMP mutant phenotype

Genes annotated directly (1):
- GABA-B-R2 (metabotropic GABA-B receptor subtype 2): involved in, IMP PMID:21209905
